GO term: positive regulation of translational termination
Species: Arabidopsis thaliana
Database: Gene Ontology annotations
Description: Any process that activates or increases the frequency, rate or extent of translational termination.
Identifier: GO:0045905
Synonyms: up regulation of translational termination; up-regulation of translational termination; upregulation of translational termination
Parent terms: is a regulation of translational termination; is a positive regulation of protein-containing complex disassembly; is a positive regulation of translation
Regulates: positively regulates translational termination
Aspect: biological process
Evidence codes: IBA biological aspect of ancestor

Genes annotated directly (1):
- AT5G63080 (2-oxoglutarate (2OG) and Fe(II)-dependent oxygenase superfamily protein): involved in, IBA
